Organism: Caenorhabditis elegans
Source: WormBase phenotype annotations

Genes whose perturbation gives this phenotype (6):
- gex-2 (Cytoplasmic FMR1-interacting protein homolog): (allele) WBPaper00032090; (RNAi) WBPaper00032090; (RNAi) WBPaper00005123
- R06C1.15: (allele) WBPaper00032090
- wve-1 (WH2 domain-containing protein;Wiskott-Aldrich syndrome protein family member): (allele) WBPaper00032090; (RNAi) WBPaper00032090; (RNAi) WBPaper00041412
- gex-3 (Membrane-associated protein gex-3): (allele) WBPaper00032090; (RNAi) WBPaper00005123; (RNAi) WBPaper00041412
- hum-7 (Unconventional myosin-IXa-like): (allele) WBPaper00055566; (RNAi) WBPaper00055566
- F56A11.6 (uncharacterized protein): (RNAi) WBPaper00005123

Phenotype: gut on the exterior
An epidermal enclosure defect that results in internal organs lying on the outside of the embryo.
Identifier: WBPhenotype:0001774
Synonyms: Gex
Parent terms: is a gastrulation variant
